GTF3C5 (general transcription factor IIIC subunit 5) (part 1 of 2)
Homo sapiens, TFLink, small- and large-scale evidence

Targets (4138):
MRPS31, GLS, RBM5, NBAS, TAP2, TCAIM, TMBIM6, CCDC102A, SNX15, SERF2, MATCAP2, CENPS, ISOC2, CTXN2, RHOBTB1, AMZ2, PMP22, SAMD4A, MAP4K4, APBA3, DYRK4, ZNHIT6, MAT2B, MIB2, RESF1,
SAMD15, LETMD1, TP53I13, ALG14, FRMD3, NEMF, USP13, CHMP6, TPM1, RAI1, ZKSCAN8, FST, ATP23, SEC63, MRAS, SCARA3, TTC39A, CMTM3, OTX1, NDFIP1, CHLSN, USP47, CCM2, XTBD1, EMB,
E4F1, DAAM2, MAP3K4, JAG1, EXOSC3, ZNF26, KCNK5, NID2, ST13, BCKDK, UNC13A, RPL38, IDI1, HOXD8, KDM4A, FAT4, RNF185, SNAPC3, LHFPL4, STAG1, UPF1, PLS1, TTI2, DYNLT2, WASHC4,
TACC1, CCDC88A, NPTX1, SRP54, USP30, TRIM23, CRBN, CNTD1, EZH2, RHOF, RGL2, HCN3, TNNC2, CCSER1, FZR1, REEP5, HSPB1, TRAK2, ANKEF1, SLC39A14, GPR17, RPS10-NUDT3, UBIAD1, CUL5, ITGA3,
ZKSCAN3, SH2B1, GLMN, POLR3A, IMP3, PIWIL4, BAIAP2, NRF1, NELFA, LPP, DPY19L4, LRRC20, RPS7, PUSL1, NANS, GRIFIN, C1orf54, LRRTM1, CISD2, ESPN, SMIM18, ARRDC2, ZNF839, MKRN1, MIOS,
ELAPOR2, SRSF9, LARP7, NEDD4, SAMD14, ITGA4, NDUFAB1, PRICKLE1, ZNF121, PRSS23, PIGS, SLC25A19, RBM12, SLC39A3, PFKFB3, KIRREL1, LMNB2, NRXN2, SLC39A9, SMURF2, STRADB, ITGA1, MRPL1, ERMP1, STAT2,
HDHD5, ZNF517, COPS7B, UBOX5, FUT4, STMP1, ZNF205, PLPP4, WDR11, TMBIM4, RPS3A, RTN4IP1, FAM13C, STK4, RNH1, TRIR, CACNB1, SLC2A1, JMJD4, NME2, TMUB2, TMEM39B, QPCTL, STX16-NPEPL1, SCAND1,
CTIF, NEGR1, EVA1A, PPM1F, ADSL, CLIP3, ZNF573, NDUFA6, MIB1, BCAS3, KANTR, TMEM62, DCTD, MRPL34, PSMD4, NEK3, NUBPL, FGFBP3, TMEM242, SEC13, NBR1, FAM13B, TMEM160, GALK1, CILK1,
ADAM15, NUDT19, CHCHD10, CDKL4, NPR3, MAN2A2, POLR1F, ACADM, NKAIN3, HYKK, JADE2, CFL1, DCAF17, PTCD2, COPB2, RALYL, VASH2, METTL3, TNFRSF12A, VILL, TAB1, GEMIN4, CLN5, CRKL, VTCN1,
CYB5R3, TECR, RSPO2, C8orf76, STON2, GABPB2, TEFM, CAPRIN2, FASTKD4, PURA, BMP4, IL7, SNX30, RNF38, TYW1B, FANCI, SCO2, C1QTNF1, CPVL, TEX38, KANSL1, PPP1R26, SEMA6A, CREG1, FIBP,
ATP5MF, DPYSL3, C14orf93, GALNT14, VCPKMT, CDKL1, PRIM1, AKR1A1, MCPH1, COL9A2, EIF4ENIF1, ADAMTSL1, YWHAH, TMEM107, BLTP3B, TMTC1, TP53, CNNM4, BCL9, DNAAF2, CALM1, CCDC40, ARID2, TMEM106B, NCOA7,
HACE1, L3HYPDH, ACOT9, FGF14, NIPSNAP1, RNF19A, TRIB3, PAIP1, STK17A, ZFP69B, RPL18A, NPLOC4, SEM1, SAT2, SCAF8, MYO6, HEXD, PPIF, DHDDS, TMEM63A, EXOC7, CPSF6, FZD1, NUDT15, CYB5D2,
SPAG1, SHD, MELTF, TIGD3, PIP5K1A, PLRG1, MPDZ, ACO1, PSMD11, FAM222B, GALNT12, TOP3B, SLC6A12, PRXL2C, CXXC5, CAST, DISP1, RPL36, ELMOD3, ARFGEF2, MFF, EFCAB10, VSIR, POP7, RNF130,
TARS2, CDC42SE1, ZMYM6, SARAF, SGTB, IFNAR1, ANKRD40, SIRAL2, UTP3, KLHDC10, NMT2, HS1BP3, MYCN, CRYBG3, RELN, TNFAIP8, PPT1, QPRT, PARP2, ABRAXAS2, ANO8, C1orf56, LMNA, TIPE2, CACHD1,
SH3RF1, FBXO17, FRMD4A, TLL2, MAFB, C19orf25, PSME3, NME1, RNF141, PFAS, ZNF638, PKN2, SH3BP1, HEMK1, NIFK, CBX1, TBC1D13, UXS1, AAK1, ZFYVE21, CALB1, PTHLH, FXN, CGN, SNU13,
CSMD3, DHX34, C1QTNF6, ZNF503, NUDT4B, PNRC2, LSM4, RSL1D1, GMPPB, KCNS3, MPLKIP, OSBPL10, ANAPC16, ME2, ADD2, ERI1, UBR4, UBA52, MACROD1, NDRG4, DVL2, EXOC3L4, UBE2J1, TMEM33, PGAP4,
TRIM52, RPL27, LUZP1, DVL3, LACTB, ESCO1, NFKBIL1, APBB1, DNAAF4, HIP1, PCDHAC1, AHSA2P, CDC42BPG, G2E3, GLRA1, CD58, CFAP46, PARN, FBXO2, NR2F2, COIL, TRMT61A, TMEM221, PIGB, MND1,
DDX41, CITED1, PRMT2IP, TRABD2B, MAGI1, PTPN18, GK5, ATP11A, SLC16A6, VWA8, COPS6, METAP1D, KLHL7, TAF1C, CLTA, ZNF572, SPAST, C11orf24, IFI35, WAC, PGLS, EAPP, EIF2AK4, PRR5L, ARSG,
CD8A, HNRNPR, KCTD1, ARG2, RMDN3, ZDHHC4, ANKRD13C, PEX19, ATN1, PLK3, RETREG2, ZZEF1, NOM1, KLRG1, CASKIN2, APAF1, MYH9, CTNNA1, SLC4A1AP, HMGCR, TBC1D14, GET1, ERP29, NDUFA12, DNAJC27,
CNGA1, C17orf75, SLC25A10, PDZD7, EIF3F, MATR3, CDC20, CASP6, NPAS1, KRTCAP2, FAM187A, LRATD1, METTL5, NIF3L1, SENP6, TRAK1, FXR1, HMGB1, NTAN1, STOML2, MEF2B, ZNF24, SMARCD2, IL11RA, COL14A1,
RAB3D, ADARB2, ZBTB7B, GUSB, ELAVL2, BCL7A, HIGD1A, GFPT2, WDR76, DAB1, ATP2B1, COX6A1, EDN1, RPL29, SLC1A5, PTGFRN, TOR1A, ATP5MG, NRXN3, TEX19, CPEB1, IPO4, GNPTAB, CENPH, XPO5,
CSGALNACT1, ZNF875, SLC35B1, INTS5, PPP6R3, LAMC1, SMCO4, PC, CENPW, XRCC1, FRMD6, ACOX1, MPRIP, ROM1, CCDC159, ENGASE, MINDY1, DGAT1, BRIP1, CLDN6, BFSP1, KPNA6, FAAP24, CLDND2, SCP2,
GPALPP1, PIGK, VPS33A, ZNF865, BEND5, TMEM167B, NOTUM, AQR, ZNF583, BPNT2, PLCXD1, PPP1R3B, PCDH8, PFKFB4, RPL23A, SNX33, NECTIN2, WDFY1, PRRT4, CCDC57, CAND1, RAB30, TTC39B, TJP2, SRC,
PTPRA, TTC21B, NAXE, SMARCD1, SHANK2, AHNAK, GPR160, FLVCR1, VSIG10L, TPM3, RABEPK, N4BP2, CLDN1, ZBTB39, B4GALNT3, HACD1, COQ10B, CAPN5, RAB11B, ALDH3A2, MED1, FAM151B, ESR2, THOC7, FNDC5,
PRCP, MRPS21, DENND4B, PALM2AKAP2, MDN1, TRIM33, GLB1, FKBP7, PCLAF, ECE2, SRGAP1, VAV3, SDC1, MAD2L1BP, PDHB, CHMP7, RUFY2, ANLN, ANXA5, ABI1, CNIH3, EIF2D, NFU1, FBXO31, FGD4,
ZNF114, THAP3, SGO2, SLC40A1, SDHD, ZBTB41, ADPRS, HEATR1, GALT, SQSTM1, KPNB1, DDX46, CD9, SRRM4, CDKN3, CFAP36, ECPAS, RND1, ZNF202, NOL3, RCCD1, UCP2, LRP12, SDK2, CTR9,
GREB1L, AP4M1, CHL1, IL6R, RPS21, FZD8, MECR, PKN3, RER1, NTN4, NICN1, KIF18A, CASP7, SLC33A1, PLLP, HEMK2, CRHR1, PDE4B, KANSL3, FDPS, TLCD3A, ZSCAN12, ERI2, EIF2B3, MYB,
EEF1AKMT2, ARHGDIA, FOXRED2, MLLT1, PSMB4, AIMP2, ZNF775, ACBD4, DMRTA1, TMEM38B, LBHD1, AGRN, CEBPG, DCTN6, HEATR3, AGBL5, PPP4R3B, SNAI2, ZNF490, SEC31A, BPTF, SSH2, SLC1A1, IQGAP1, DHX58,
SH3BGRL3, ARL10, FAM171A1, CBX8, DNAJC6, SATB1, POC5, ZNF580, OSR2, DST, PUS1, MESD, HYAL2, ENO1, PALLD, B4GALT4, MFN1, TESK2, RTF1, NEDD4L, ARAP2, PPIE, NT5C, MTERF1, KLHDC2,
USP49, C1QL3, WDR37, PITHD1, TJP3, FAM13A, SLC25A38, MED7, TRNT1, SCFD1, LRRC8D, ITSN2, ZNF268, SOCS3, TMEM183A, SLC25A4, ARHGEF1, OAZ3, PTCH2, ZFAND5, CDK9, GLDC, LRRC8B, RUNX1T1, SMIM5,
EPB41L2, GPLD1, ANKIB1, MFHAS1, TSPAN5, MRPL33, LUZP2, EIF5, ARL6IP5, POLN, ZFHX2, MC1R, ANO6, CABP1, PIGO, TOMM6, SEC23A, PLEKHA5, BEND6, RAD54L, MRPS24, ZHX1, SLIRP, MOK, ALDOC,
FAIM, PTPRK, METTL25, DAGLB, STARD4, C8G, NPDC1, KCNJ6, LAMB2, ARHGEF19, PPP1R37, TAMM41, BMI1, BBS9, ERLIN1, GHRHR, EFNA4, C1orf50, FAM220A, THRA, SMIM13, MED11, PPOX, ZNF713, ATP5MJ,
FKBP14, ITGA9, EOGT, NR4A3, FHIP2B, SVEP1, TPRA1, SAFB2, TCF7L2, B3GLCT, ATXN7L3B, ELMO1, NEK5, PALS1, MARCHF5, ZFP37, SIPA1L3, ALOXE3, ZNF706, GIPC1, ANP32E, METTL9, PTPA, RIOK3, IFI30,
ZNF324, SIRT1, MFSD12, NFKBIA, CCDC138, MORN1, LASP1, CREBL2, PRKAR2B, CHD8, HGSNAT, BORCS8, PGBD1, ZBTB3, TRIL, CMC2, DKKL1, ACAD8, SURF6, RAB18, KCNJ5-AS1, PAG1, MFAP3L, VPS72, SS18L2,
ZBTB20, KCNJ11, RPS14, TERF2, SLC12A2, PSMF1, MDM2, ALX1, SYNE2, FLT4, KMT2A, SGMS1, INKA1, PPIA, LRRC8A, ZNF410, ATP1A3, ZNF704, C4orf36, RPN2, CTNNBIP1, CDH3, ADISSP, TMA16, KRABD5,
EXTL3, RNF146, ZNF497, MAPKAPK5, ST6GAL2, NCK1, PLAGL1, TTL, FBXO22, C2orf92, DENND6A, PLEC, CLBA1, FLRT3, NIBAN2, NFAT5, TRIM13, CYB5D1, ABHD14B, NUDCD1, RAD9B, BARHL1, AP3D1, CACYBP, RAB8A,
EIF3G, ERGIC3, ATP11B, FAM169A, MNAT1, CYTH1, FILIP1L, PPARD, ZSWIM7, PLEKHG2, DUSP1, COXFA4, PTPN21, CCNC, MIDEAS, PRKAB1, CDK11A, RGS10, TMEM138, DLC1, GSTO1, RAB20, FADS1, TRIM62, ATP10D,
VHL, RHPN2, CLGN, MED4, N4BP1, GYG1, ZBED8L, EML3, ZNF282, ITPKC, PIK3R3, NIPA2, USO1, SCAMP2, HAVCR2, RMDN1, NKAP, PIGL, SEPTIN10, BRI3BP, TWSG1, NBPF11, PDCD5, TMEM42, HTD2,
NUFIP2, ZNF212, BPNT1, CENPS-CORT, GNG7, CPE, PCOLCE2, PARL, SSH1, RHOC, METAP1, NOXA1, WFDC3, P3H1, LONP2, PIK3R1, KCNJ3, SPRY1, RIMOC1, PRPF8, MOSPD3, NUFIP1, NUDT5, KIAA1671, ZDHHC5,
SDK1, RPTOR, CPSF1, SRSF2, RSF1, NRG1, GRID2IP, PIK3AP1, PTPN9, ABHD14A-ACY1, COQ10A, RXYLT1, CDH23, AMPH, PSMB3, KIF1B, EEPD1, ELAPOR1, RINT1, SDHC, NCOA3, IFT54, ATMIN, ZBTB6, NME9,
MAPK14, TRIM65, SNAP25, HID1, PLXDC1, GRPEL2, RSAD1, AADAT, KIFC2, TET1, KCTD8, DLGAP5, MPHOSPH9, CHGA, TOR1B, INSYN2A, LRRC58, KIAA0930, ZMYND8, AURKAIP1, TRIM28, GINM1, TBC1D8, RAB13, MUS81,
TOX, APBA1, NTNG2, PIMREG, FHL2, AASDH, ALG13, HEATR6, ZFAND1, C2orf42, RWDD2B, PDE4C, KMT2C, SHF, PSD3, ZMYND11, C2orf15, NIT2, HNRNPM, MFSD2A, ZNF263, UBC, DENR, RBM28, HERC3,
COG1, IFI6, C22orf46P, USH1G, RRBP1, EIF1AX, TCTN3, VIRMA, ATP5MC2, KDELR2, ZMPSTE24, ATG16L2, PNN, E2F5, TP53BP2, MROH8, SNX4, EGR1, BLMH, CTSB, RDH10, SLC7A6, TIAM2, PSMB2, ARHGAP45,
TRIOBP, AMOTL1, PTGES3L, SDAD1, EML2, ALDH16A1, PDE7A, GALNT6, B3GALNT2, ACER2, THOC2, VARS1, NEFM, EHD2, DLX1, TRIM41, EIF4G1, MAST4, PAQR9, KLHDC8A, ZNF791, RRP1, PRRX1, PHGDH, ZNF443,
H2AC21, ETNK1, CBLL1, DENND5B, DNAH7, FBXO3, ZNF385D, RBM17, ARHGAP28, NNT, CDK5RAP3, FERMT2, PDCD6, ZNF71, MTSS1, SCAMP1, GCLM, NSUN4, IRAK2, TLX1, HDGF, NCR3LG1, RRP1B, RASD1, ASF1B,
MMACHC, ZSCAN20, TSPAN10, RNASE4, PLEKHG1, CDC123, WDR90, PDK2, PDGFRA, U2AF2, BPHL, CPSF3, TUBA4A, CHMP1B, DHODH, RBM27, POLR1H, DHRS13, ABCD2, CD72, DPF1, ANKRD13D, INTS1, ROCK1, FCGRT,
CH25H, DDX39A, PPP1R36, MEMO1, NDST2, GPAT4, FBXO30, OPRL1, RBM42, NFIA, ACVR1, QRSL1, RSAD2, RPS9, GTF2A2, CINP, TSEN34, TNFRSF11A, CCDC18, MAP3K20, SPTSSA, TMEM106C, RNFT1, C19orf12, APOL2,
FKBP10, FAM43A, CNTRL, LBR, NR1H3, LRRK2, PRUNE2, MSI1, NUDT17, SCRN2, IQSEC1, TRIM46, PPP2R2A, NCKAP1, COPS4, ABHD13, ZNF697, DYM, BTBD2, PIR, RUVBL2, CPLANE1, ADPGK, CTPS2, MFAP4,
MRPL54, ATP5MC1, CCDC88C, NSL1, HBP1, ACAP1, WDR18, ANKRD44, ANO5, YY1AP1, MEAF6, UHMK1, STXBP3, INTS12, MSTO1, PLCB4, FGGY, DIS3L, CENPC, VWCE, PLK4, TNNT1, SOX9, TNIK, SEMA3D,
DGKA, FSD1L, CBX6, EIF3L, SLC25A17, SYNJ2BP, MVB12A, IFT57, TRABD, SLC1A3, FSTL3, RND2, SH3GLB2, HNRNPF, STX12, RICTOR, AFMID, RPAP1, EI24, AQP4, HDHD3, SELENOW, NHEJ1, UBE2K, UBAC2,
LDB2, GNA11, ADAMTS12, EIF3M, CIBAR1, PIERCE1, COQ8B, NBPF12, CTNND2, HS3ST3B1, NCALD, KIF14, MAGT1, FAM167A, ATP8B3, ATP6V1E2, NCOA1, KITLG, COMTD1, MRPS23, ZFYVE9, MAST1, THRAP3, GMNN, ASPSCR1,
AARSD1, HOOK2, TENM2, BDH1, TP53I11, HCN1, PPP1R8, NUDT4, RBBP4, UBE2Q2, NAE1, ZNF771, FAM181B, ZNF20, EIF2B1, RASSF3, MMP11, MOB1A, NOA1, MGAT5B, IRAK4, ATRN, H3C1, SEZ6, SCAND3,
QTRT1, MLLT6, RCN3, CPT1C, OSBPL1A, CHUK, DCLK3, CRISPLD1, KIRREL3, RAC3, ZNF184, RAB5IF, MGRN1, MYL6B, TRA2A, NOL10, HECW1, NTMT1, FRAT1, NR0B1, ANKRD18B, CYP20A1, BAZ2A, LARP1B, IL12A,
SGCB, MAP1B, SH3BGRL2, PPA2, ZNF546, DGLUCY, ANKS1A, DLGAP3, UFSP2, AGK, STARD5, SYT16, P3H4, SLCO3A1, JMJD6, ITGB1BP1, DDX1, PLPPR5, LTBP4, FUT8, PCBP4, FN3K, RAD51D, ST7, USP53,
BIVM, GAN, GPHN, USP18, SOD2, LNPEP, TRMT9B, INHBA, NELL2, SNAPC5, CYRIB, KIF16B, NCAM2, P2RX4, CHAF1B, TYW3, MED30, MSX2, CHCHD1, PSMD2, EIF4B, AKAP12, ELK3, SEC22B, PPARGC1B,
KIF26B, EEF1AKMT4-ECE2, LMTK3, METTL26, BTBD6, GTF2H4, TLDC2, ATP6V1G2-DDX39B, REX1BD, CDK3, KDSR, CROCC, SYNRG, CCDC83, CNPY3, CNPPD1, POLR3E, NSRP1, PRPSAP1, SRSF3, ZNF319, PTDSS2, FBXO9, SLAIN2, TRMT1,
PSMA1, THOC1, ZNF700, TMED5, CTTN, TET2, BID, ZNF18, LRATD2, KLF4, THSD4, YWHAE, STXBP5L, HIBCH, CEBPA, ARIH1, KEAP1, OCEL1, ALKBH2, FOXN2, CCDC194, BRK1, HDLBP, PCM1, FSTL5,
SH3PXD2B, MIS18BP1, BICRAL, CFAP418, COX5A, DEF6, GTF2E2, FLT3LG, ADCK5, OSBPL6, TRAIP, SPACA9, DMC1, MAPT, TRPM3, COLQ, DNASE2, MAST2, AP3M2, ATP6V0D1, TPX2, MRPL45, SPRY4, TSTD3P, TAB2,
DDIT4, NAA25, AP3B1, CHRNA5, MTRES1, EML6, RAPGEF5, IQCE, POLM, PCBD2, MIIP, LIMD1, RBPMS, UBE4B, C2CD5, SLC25A12, TMEM248, TMEM258, CCT4, PCTP, TLE2, RAB23, RTKN, FAM32A, SNRPC,
OTUB1, TEC, NARS2, SMIM29, ATG101, RAB32, NXN, TNFRSF19, TMEM50B, FAM133B, NCBP2AS2, DISC1, PBK, TIPIN, REV1, TRMU, PSMD3, CPNE8, ATG3, ARHGAP6, CIAO3, COMMD7, GREM2, DHPS, KCTD6,
CYREN, TAF2, ITPRIPL2, BIRC5, GATAD2B, RNF11, ZNF423, LAMTOR4, BIN3, ADGRB3, SERPINE2, MPP3, SERPINB8, BMPER, CEP78, LEPROT, ZNF408, RTN1, NR2C1, DACT1, PER1, HTR7, POLG, GPT2, CYP27C1,
AP5S1, RHOBTB3, NBPF1, ATP6V1E1, CCDC137, JKAMP, SLMAP, TIPARP, OAT, CTSA, SPTB, KCTD18, CDCA2, ZYX, CDC27, MAGI3, CCT3, PRRT3, VANGL1, MTF2, MED23, SLCO5A1, ZSWIM1, YAE1, STX18,
STARD3, CCDC7, HCRTR1, BACE1, PTPN11, SERTAD3, TSSK3, PLCXD2, PDLIM1, PARD6G, EPC1, MCM2, MLEC, TMEM51, AACS, FAM222A, RBL1, PITPNC1, SAR1B, SNTB2, AGTRAP, TM7SF3, HDGFL2, SLC2A4, ABLIM1,
GPI, TXNDC15, SEPTIN9, ACVRL1, CTBP1, PDE2A, KLHL27, PIK3IP1, FOXK1, C9orf43, RARA, NCBP3, SPATS2, STAT3, EPS15, SHMT1, RDH13, ENTPD6, PUM1, OTUD7B, NDUFB9, DDA1, FRMD4B, CDK5RAP1, PCID2,
MORF4L1, ELAVL1, CSK, CSRNP2, PNMA1, RUFY3, OGDHL, ATIC, UNC5D, CHST13, REPS1, CCNY, IGF2BP1, EEIG2, WDR17, MTERF4, SSPN, RPP25L, VIPR1, CHD1L, RNASEH2B, SEC24A, E2F6, NR1H2, CEP89,
MPPED2, DROSHA, JMJD1C, GRM8, ABCG2, MOB1B, FOXK2, MCM6, PSMG1, SPOP, CALM3, ISM1, FAABTP, SP9, RHBG, CCT6B, UBA2, INKA2, UNC5C, VPS28, KCNIP2, MDM4, FRA10AC1, ZNF675, STARD6,
TRAPPC14, CLASP2, CSMD2, KATNB1, CCNT2, GRSF1, ZNF799, SCAMP4, SEMA3A, ADGRB2, CRLS1, AVL9, LRP6, RAVER2, THUMPD1, NDUFC1, ROGDI, TMED8, MEF2D, LMO4, CIZ1, MCRIP2, SPTSSB, DPY19L1, MAX,
NFATC1, MDP1, EFNA3, GPBP1, RPL7, TGIF2-RAB5IF, CCDC13, MYO19, EFCAB11, BASP1, LURAP1L, WLS, PLAC8, RUNDC3A, COA3, SCARA5, POLR3B, SLC24A1, SRRM1, ZNF587B, LDLR, DPY30, UBB, PAF1, KAZN,
ZSCAN26, MISP3, RILPL1, TMEM134, TMC5, GGT7, SPPL3, UBXN1, MAFG, STAU2, ARVCF, ZNF563, DNAAF19, ARHGEF2, HSCB, TDP1, AKAP19, FAM171A2, TBL2, SIDT1, MT1X, VPS25, ATF1, LINGO1, BICD1,
DLL3, CLIC4, PDCD2L, MTHFD1, HERC5, ALDOA, WDR45, RUSC1, THBS3, PDE3A, SYNJ2BP-COX16, USP42, RAB33B, ITPK1, ZNF521, MRPL39, RPL39L, PCNA, NDUFAF4, VPS13C, FAM193A, TLCD3B, GUCD1, ILF2, ABCA2,
ZNF3, ACAP3, ARMCX5, ELF2, GTPBP2, CLPP, GAB1, RPL37, GINS4, SLC25A44, ASL, ASRGL1, AJUBA, KPNA5, MBD6, NDUFS5, METTL22, RBM48, ID3, DMAC2L, MCM7, WDR36, KCNQ2, DECR1, ADAR,
FUBP1, FANCC, GFRA2, RPL31, TRPC3, RCC1L, ODF2, RNF149, RFK, ZNF25, DHFR2, BDKRB2, ABHD16A, KLHL12, AP2A2, GPR161, ZNF77, PRMT3, IRF2, PDE8A, TMEM214, GSTCD, LARP4, ACTB, POFUT3,
VAT1, IL15, DDX52, COASY, ISG20L2, POLR2B, WDR74, CHCHD6, ERC1, WSB1, VPS53, GRID1, RAB26, ZNF554, RPL26, GCLC, ICMT, EPOR, UCHL5, ULBP3, TCF7L1, CYB5B, CRABP2, LRRC3B, ZDHHC7,
SMIM8, TRBV6-1, THYN1, FZD9, FNDC3B, FKTN, RETSAT, CELF6, GRK5, GSR, LCMT1, TADA1, C11orf98, XPNPEP3, CALCOCO2, ALOX12B, ALG3, EBPL, ATP1B3, SALL2, FNBP4, CLCC1, MSL2, GDNF, B4GALT6,
CLPSL2, NDUFS7, PYURF, FLYWCH2, DEPDC7, ARHGAP17, BICD2, PMAIP1, PIK3R2, GIPR, SERTAD1, NDEL1, SAMD10, MREG, MAP4, PDE5A, MAPK8IP3, ANKRD24, ZCCHC2, RFXANK, GRIA2, MOB3B, OLFML3, FBXO6, PPP1R9B,
TPST1, NACC1, SPOCK3, SLC41A2, NMT1, CEP43, SUPT5H, AK2, AMPD3, PRPF18, IKZF5, MKI67, THUMPD3, DNTTIP1, RGS9, RAB5C, TTC28, CPS1, MTFMT, LRRC4C, BRD4, AFF1, PPP1CB, SYNGAP1, NAPEPLD,
GTF2H3, HSD17B6, NKIRAS2, MARS1, SMTN, SLC67A2, EMC4, POLH, NR2C2AP, SPATA7, SF3A3, GPRC5C, KAT6B, NSMCE4A, ASXL3, CPNE1, RAB35, ILDR2, TMEM69, DNAAF3, L3MBTL2, PTPRS, RO60, PIGX, CLEC16A,
RNF144A, TMEM91, UBALD2, HDAC7, UBE2V2, PCCA, AFTPH, C9orf40, ACP2, AANAT, LUC7L3, LENG8, ARID5B, GART, IZUMO4, LRRC8C, PRUNE1, GATM, SCCPDH, GAL3ST4, GATAD1, PRMT5, ACTR1B, IGFBP3, SBNO1,
TAGLN3, GM2A, SRSF4, MTA3, BAHCC1, CDK11B, SLC35E3, KLHDC3, H2AZ1, KNL1, SLC39A13, CATSPERD, CNST, FIS1, VEGFA, PEX14, PRDX5, GTF3C3, FASTKD5, CHST15, NMNAT1, ARF5, MED18, DHX29, THAP1,
HADHB, MYLIP, UBR3, DPP9, PIK3CB, PLEKHA7, TRAM1, FOXM1, PDXK, CLVS2, PCGF2, PDLIM2, G6PC3, AKAP17A, RPL3, NFE2L2, SNUPN, LMBRD1, IPO7, PDE4A, ST8SIA1, TBX4, ADH5, SLC25A24, KLHL20,
TRHDE, RNF10, INSR, PGD, TBC1D5, ERCC2, TPP2, CNOT12, CDH8, PAFAH2, TLCD1, F2R, FRG1, PTK7, CARD8, SLC11A2, SNAPIN, DNAJC25-GNG10, GRK3, NAA38, GSTP1, SLC12A1, VASP, IFT140, TLK2,
SUPT7L, B4GALT1, SLC18B1, KPNA4, TIMCC, COL6A1, CCNE1, SLC3A2, HAGH, CNKSR3, RBCK1, TMEM121, ATXN7L2, ANXA4, MEX3A, RNF114, SELENOM, SMG8, PPIH, USHBP1, KCNH6, CUEDC2, GLTP, UBXN7, TGIF2,
WDR33, TBC1D19, PLBD2, ALPK2, NKD2, CCDC74A, SEC14L1, SLC44A3, ATG4C, SLC6A6, NGLY1, ENTREP3, SLC25A5, SEC14L5, IFT38, PPP1R13B, LHX2, MIGA2, CLK3, MACROH2A2, CFAP74, DENND6B, NAA15, TRIM8, RANBP2
